# mmp2

Organism: Homo sapiens
Source: Harmonizome dataset GeneRIF Biological Term Annotations
Set type: biological term
Association: gene-biological term associations from literature-supported statements describing functions of genes
Measurement: association by literature curation

matrix metallopeptidase 2. This gene is a member of the matrix metalloproteinase (MMP) gene family, that are zinc-dependent enzymes capable of cleaving components of the extracellular matrix and molecules involved in signal transduction. The protein encoded by this gene is a gelatinase A, type IV collagenase, that contains three fibronectin type II repeats in its catalytic site that allow binding of denatured type IV and V collagen and elastin. Unlike most MMP family members, activation of this protein can occur on the cell membrane. This enzyme can be activated extracellularly by proteases, or, intracellulary by its S-glutathiolation with no requirement for proteolytical removal of the pro-domain. This protein is thought to be involved in multiple pathways including roles in the nervous system, endometrial menstrual breakdown, regulation of vascularization, and metastasis. Mutations in this gene have been associated with Winchester syndrome and Nodulosis-Arthropathy-Osteolysis (NAO) syndrome. Alternative splicing results in multiple transcript variants encoding different isoforms. [provided by RefSeq, Oct 2014] (NCBI Entrez Gene Database, 4313)

Genes (302):
SDC2, MMP13, PAEP, TFAP2C, SLPI, ZFP36, CDH3, KRT19, DNAJB4, TP53, CGA, ERBB2, TIMP1, HSP90AA2P, ATF2, NOTCH1, ANGPT2, F2R, FOSL1, DDR2, EGF, SKP2, IL17A, LGALS3, RETN,
PARP1, TFAP2B, TGM2, COL1A1, ICAM3, ODC1, OPTC, PTK2, F3, ANG, SLC39A4, SMARCA4, MMP16, CD9, MMP10, VCAM1, TP63, MYL1, CCL23, APP, NME1, BCL2L2, PRSS8, NR4A1, MMP11,
ACE, CAPN1, CTSL, CXCL10, PCSK6, SMAD7, BHLHA15, ETV4, TJP1, COL4A4, TNNI2, SPP1, FOSB, TTN, RAP1GAP, FURIN, TGFB2, LPAR5, PDPK1, SMPD3, MMP1, SOX2, CREB1, SHH, S100A4,
TIMP4, TSC2, IL15, PGF, DCN, SLC3A2, CXCR1, PIGF, CDKN2A, ROCK2, WNT5A, LOX, MAPKAPK2, MMP12, PTGER2, ITGA2B, LAMA4, MMP2, HSPB1, DSPP, MTDH, CD40LG, HRAS, NOX1, NOX4,
CTNNB1, MAPK3, CD24, ANTXR2, BSG, SLC2A1, CLU, AKT1, CD151, SMAD2, MZF1, IGF1, PTGER3, MAPK8, RUNX3, RHOC, IL13, ANPEP, L1CAM, ETS2, SOD1, PTAFR, PTN, ETS1, TLN1,
CCN1, FOXO3, MIR29C, MRC2, RHOA, TNF, HSPA5, EGR1, BAG1, SPARC, TNC, RPSA, ITGA5, F2, RUNX1, WASF1, AGTR1, POU5F1, MIR155, PAK4, CLDN4, S100A8, PSMB9, QSOX1, CCL2,
GALNT2, IGFBP2, GLI1, AGT, CXCL8, CDH1, TIMP3, MMP25, CXCL6, TGFBR2, ELN, DERL1, CERS2, FOLH1, MKI67, CAPN7, SIM2, CCN4, NDRG2, CAPNS1, MMP15, IGFBP7, SRC, CXCL12, PTGS2,
SNAI1, SP1, FLG, ITGB1, VEGFC, G3BP1, MAGED1, S100A9, CCN2, APOBEC3G, CXCR4, BMPR1A, NCOA3, ETV5, CSF3, ADIPOQ, COL2A1, F2RL3, JAK2, GAL, PPIA, MIG7, EDN1, S100A12, ITGAV,
ANXA5, MIR200B, FLT1, TFAP2A, JUNB, ADAM17, VEGFD, HLA-G, CASP3, PROC, ITGB6, EPHA2, LEPQTL1, LEP, F10, CLDN5, ROR2, MIR125B1, NFKBIA, ITGB5, SDC1, PTGER1, VTN, MAPK1, NOS2,
MMP9, TGFB1, GNRH2, CASP8, MAPK14, FASLG, BAG3, DCUN1D1, TWIST1, FN1, OSM, B3GNT8, ITGB3, IL5, MMP8, STAT3, MMP3, LAMC2, VEGFA, TLR9, NPM1, LRP1, CTSB, HDAC2, DLL4,
ATF3, PAPPA, MMP14, HIF1A, PTP4A1, CX3CL1, SMAD1, MMP7, PLAU, PTGER4, EFEMP1, RECK, OCLN, KISS1, HEPN1, ADAMTS5, BMP2, ITGA3, S100A14, MIR146B, PAX6, MIR29A, EGFR, IL6, APOE,
BCL2, PTEN, CD44, PIK3CG, NDRG1, NFKB1, MIR20A, PRKD1, FAS, RLN2, MMP28, SMAD4, AURKA, TACR1, RYK, KDR, CRP, JUN, SIRT1, SOCS1, TIMP2, DDR1, CGB3, CBL, MGAT5,
CA9, MMP24
